Gene set: PMC4709508 F3
Species: Homo sapiens
Database: Enrichr library PFOCR Pathways 2023
Study: PMC4709508
Set type: genes read from a pathway figure of a published paper
Resource: https://pfocr.wikipathways.org/

Genes (13):
- TLR1 (toll like receptor 1)
- TIRAP (TIR domain containing adaptor protein)
- MYD88 (MYD88 innate immune signal transduction adaptor)
- TLR6 (toll like receptor 6)
- TLR9 (toll like receptor 9)
- TLR5 (toll like receptor 5)
- IRF3 (interferon regulatory factor 3)
- TRAF6 (TNF receptor associated factor 6)
- TLR3 (toll like receptor 3)
- TLR4 (toll like receptor 4)
- TLR2 (toll like receptor 2)
- TLR8 (toll like receptor 8)
- TLR7 (toll like receptor 7)
